# RP5-1180C10.2

Organism: Homo sapiens
Source: miEAA, NPInter precursor

microRNAs (5):
- hsa-mir-6838
- hsa-mir-181c
- hsa-mir-148a
- hsa-mir-148b
- hsa-mir-181d
